Organism: Homo sapiens
Source: GenCC gene-disease validity submissions

Genes (1):
- TH: definitive (autosomal recessive, ClinGen) PMID:5836553 PMID:7592982; definitive (autosomal recessive, Myriad Women's Health); definitive (autosomal recessive, Natera)

Disease: tyrosine hydroxylase deficiency
Identifier: MONDO:0100064
